Transcription factor: ZNF140 (zinc finger protein 140)
Species: Homo sapiens
Database: ChEA3, GTEx co-expression library
Content: the 300 genes whose expression follows the factor's most closely across GTEx samples

Co-expressed genes (300):
RBM39, ZNF10, THOC1, WDR73, CCNL2, CPSF7, MSANTD2, PRPF3, CLK2, ZNF182, TIA1, PAXBP1, SRSF6, ZNF606, KMT5B, ZRANB2, PNN, MIR4453HG, ZNF875, POGZ, ZNF226, SRSF1, PSMA3-AS1, ZNF83, THUMPD3-AS1,
WDR6, LUC7L, PNISR, DDX39B, CDK13, ZNF133, CEP95, DDX56, MON2, CDRT4, WDR33, RBM5, VPS54, TTC17, AFG3L1P, PRPF39, PAN2, ZNF75A, ZNF37A, KHDC4, RAD51-AS1, ZCCHC8, TTC14, ZNF559, CDK5RAP3,
MFSD8, DPH7, AGAP6, POLI, CCNT2, RING1, ZBED5, TRIM52, ZNF841, DDX17, SENP6, NELFCD, ZNF518A, EOLA2-DT, ZNF502, AHSA2P, U2SURP, WDR27, WDR59, N4BP2L2, EOLA1-DT, ZNF263, TRA2A, ZNF638, STX16,
CUL7, ZNF782, ZNF202, SMPD4, ING5, SRSF5, TNRC6A, ZNF76, CCDC66, NAT9, SREK1, MZF1, ZNF268, ZNF780B, ZC3H11A, ACIN1, KIN, NSUN5P1, POFUT2, DMTF1, RBM6, COG7, RNF139-DT, ZNF334, GOLGA8B,
ZMYM6, RUSF1, KLF3-AS1, ALG13, UNK, OFD1, ZNF585B, ZNF789, CLHC1, MRNIP, SMARCAD1, ANKRD49, RIC3, ZNF551, GATAD1, GOLGA8A, CPSF6, MED23, HEMK1, CKMT2-AS1, TUBGCP6, ZNF274, DPH1, ZFP62, METTL3,
SNHG19, ZNF558, TMEM147-AS1, CREBZF, AGO3, CEP44, CCDC57, ZNF767P, ZNF354B, SNRNP70, ZNF135, COG3, CDK10, SYNE4, BCLAF1, RBCK1, NKTR, HNRNPA3, ENOSF1, CLK1, ZNF577, ELP2, ZNF439, ICE2, SRSF11,
PILRB, ODR4, JPX, PPWD1, ARMCX4, RBM25, HNRNPH1, PPP6R3, SRSF7, PIGG, NXF1, ZSCAN9, PRP4K, LENG8, SH3BP5-AS1, ZNF674-AS1, QSOX2, TSC2, WBP1, ANAPC4, GGA2, ZNF655, DMAP1, RBMX, ZNF599,
ILF3, ZNF12, E2F5, KRIT1, CIRBP, TRMT10B, ZNF594, ZNF251, ZNF862, ZMAT1, PCID2, RBM26, ZNF662, RPL24, RBM10, RSRC2, SLC25A27, ARFGAP1, DCAF17, ZNF514, SEC22A, NPHP3, ZNF211, PABPC1L, HNRNPH3,
ZKSCAN7, SPICE1, USP40, SUPT7L, ITFG2, LINC01473, ZNF417, PCED1A, ZNF418, DDX55, RPL5, CFAP91, TRMT13, RPL17, ZNF32-AS1, ZNF254, MBTPS1, STAG3L5P, GOLGB1, ZNF790-AS1, CDC16, ZNF605, AKT2, ANKS3, ZNF300,
MED17, RSRP1, ZNF320, PI4KB, CXXC1, ECHDC2, ZNF207, ZNF793, PARP6, ZSCAN26, ZFAND1, SH2B1, ZNF571, SF3B1, ZNF493, MTA1, TARDBP, ZNF248, BRD2, INTS11, ZNF37BP, FNBP4, INTS3, FUBP1, MTERF4,
ZNF175, RHOT2, ZNF384, ZNF419, EFHC1, AAAS, PLXNA3, ZNF692, ZNF432, CHTOP, MLH3, TBCK, ZNF567, RBM19, TXLNA, PLXNB2, PPP1R10, ZNF512, MDM4, QTRT1, PAN3, ANKHD1, YJU2B, OSGEP, UBN2,
TMED4, KAT2A, NCOA5, TASOR, ATN1, ZNF33A, NTN5, MAML1, RXRB, TIAL1, CCDC191, EIF3L, FNDC3A, CNOT3, WDR19, HSF4, ZNF627, TVP23C, YTHDC2, ZNF525, HEXD, MBD6, CCAR1, ANKRA2, GIGYF1
